chronic myelomonocytic leukemia
Saccharomyces cerevisiae S288C, Alliance of Genome Resources disease annotations

A chronic leukemia characterized by monocytosis, increased monocytes in the bone marrow, variable degrees of dysplasia, but an absence of immature granulocytes in the blood.

Identifier: DOID:0080188
Synonyms: chronic myelomonocytic leukemias
Parent terms: is a chronic leukemia; is a myelodysplastic/myeloproliferative neoplasm; is a myeloid leukemia
Evidence codes: IEA electronic annotation

Associated genes (1):
- CYC8 (transcription regulator CYC8): implicated via orthology, IEA based on Kdm6a (Mmu)
